microRNA set: ADORA2A-AS1
Species: Homo sapiens
Database: miEAA, miRTarBase mature

microRNAs (1):
hsa-miR-335-5p
